negative regulation of alpha-beta T cell activation
Homo sapiens, miEAA, miRPathDB GO Biological process mature

microRNAs (4):
- hsa-miR-1179
- hsa-miR-153-3p
- hsa-miR-503-3p
- hsa-miR-21-5p
